Compounds and their targets, DGIdb
Organism: Homo sapiens

MEVOCICLIB: CDK7 (inhibitor; GuideToPharmacology, TTD)
Macrocycle derivative 14: CDK8 (TTD)
COMPOUND 20 [BERGERON ET AL., 2016]: CDK8 (inhibitor; GuideToPharmacology)
JH-XI-10-02: CDK8 (inhibitor; GuideToPharmacology)
DS96432529: CDK8 (inhibitor; GuideToPharmacology)
CCT251545: CDK8 (inhibitor; GuideToPharmacology); CDK19 (inhibitor; GuideToPharmacology)
COMPOUND 51 [MALLINGER ET AL., 2016]: CDK8 (inhibitor; GuideToPharmacology); CDK19 (inhibitor; GuideToPharmacology)
CAN508: CDK9 (CIViC)
DIPHENYLUREA: CDK9 (DTC); AHR (DTC); CLK4 (DTC)
Phenylpyridine derivative 1: CDK9 (TTD)
Phenylpyridine derivative 2: CDK9 (TTD)
N-(pyridin-2-yl)pyrimidin-4-amine derivative 1: CDK9 (TTD)
Aminoarylpyridine derivative 1: CDK9 (TTD)
Bipyridine derivative 1: CDK9 (TTD)
CDK9 INHIBITOR AZD4573: CDK9 (TTD)
Pyrazinylpyridine derivative 1: CDK9 (TTD)
PMID26161698-Compound-32: CDK9 (TTD)
Aryl pyrimidine derivative 1: CDK9 (TTD)
N-(pyridin-2-yl)pyridine methylsulfone derivative 1: CDK9 (TTD); CDK2 (TTD)
Benzothiazine derivative 1: CDK9 (TTD); PIM1 (TTD)
RIVICICLIB: CDK9 (inhibitor; ChEMBL, GuideToPharmacology, TTD); CDK4 (inhibitor; ChEMBL, GuideToPharmacology, TTD); CDK1 (inhibitor; ChEMBL, GuideToPharmacology, TTD)
ATUVECICLIB: CDK9 (inhibitor; GuideToPharmacology)
ZEMIRCICLIB: CDK9 (inhibitor; GuideToPharmacology)
NVP-2: CDK9 (inhibitor; GuideToPharmacology)
ENITOCICLIB: CDK9 (inhibitor; GuideToPharmacology)
COMPOUND 18 [PMID: 20873740]: CDK9 (inhibitor; GuideToPharmacology); TAOK1 (inhibitor; GuideToPharmacology); CDC7 (inhibitor; GuideToPharmacology)
PENTETIC ACID: CDKN1A (NCI); GMNN (DTC); KDM4E (DTC)
ZK 304709: CDKN2A (JAX-CKB)
HMN-214: CDKN2A (JAX-CKB); PLK1 (inhibitor; ChEMBL)
POLO-LIKE KINASE 1 INHIBITOR GSK461364: CDKN2A (JAX-CKB); PLK1 (inhibitor; MyCancerGenome, TALC, TTD)
ARCITUMOMAB: CEACAM3 (TTD); CEACAM1 (TEND, TdgClinicalTrial); CEACAM5 (binder; ChEMBL)
DNA fusion vaccine: CEACAM5 (TTD)
Pentacea: CEACAM5 (TTD)
CARCINOEMBRYONIC ANTIGEN-EXPRESSING MEASLES VIRUS: CEACAM5 (TTD)
CERGUTUZUMAB AMUNALEUKIN: CEACAM5 (TTD)
YTTRIUM Y 90 ANTI-CEA MONOCLONAL ANTIBODY CT84.66: CEACAM5 (TTD)
CIGB-M3: CEACAM5 (TTD)
Anti-CEA-CAR T: CEACAM5 (TTD)
CAR-T cells targeting CEA: CEACAM5 (TTD)
CAR-T Cells targeting CEA: CEACAM5 (TTD)
